# Placental dysfunction

Organism: Homo sapiens
Source: DisGeNET, all sources
Class: Disease or Syndrome

Score below 0.1, mostly text-mined (31):
PPARG MIR210 FGR FLT1 PGF ERVW-1 ACO1 AFP ALOX15 BCL2 CDKN1C MAPK14 FPR2 HMOX1 HSD11B2 IGF1 IGF2 IL1A IL1B KNG1 PAPPA PTH1R TGIF1 THBD TNF
PHLDA2 ADIPOQ RAMP2 RASSF1 MIR195 MIR34A

UMLS: C1395512
